Disease: Fetal Alcohol Spectrum Disorders
Species: Homo sapiens
Database: DisGeNET, all sources
UMLS: C2985290
Class: Disease or Syndrome; Congenital Abnormality

Score 0.3 or more (13):
BCL2 PDGFRA PIK3CA ANK3 CAT GABPA NOS1 OTX2 RPS6KA1 SRF CHL1 BPIFA1 SLITRK2

Score 0.1 to 0.3 (4):
GRIN2B, IGF1, IGF1R, PTEN

Score below 0.1, mostly text-mined (29):
- CNR1 (cannabinoid receptor 1)
- GSK3B (glycogen synthase kinase 3 beta)
- MECP2 (methyl-CpG binding protein 2)
- ADH1B (alcohol dehydrogenase 1B (class I), beta polypeptide)
- BDNF (brain derived neurotrophic factor)
- H2AZ1 (H2A.Z variant histone 1)
- IL1B (interleukin 1 beta)
- IL10 (interleukin 10)
- L1CAM (L1 cell adhesion molecule)
- CNOT3 (CCR4-NOT transcription complex subunit 3)
- PGF (placental growth factor)
- PIK3CB (phosphatidylinositol-4,5-bisphosphate 3-kinase catalytic subunit beta)
- PIK3CD (phosphatidylinositol-4,5-bisphosphate 3-kinase catalytic subunit delta)
- PIK3CG (phosphatidylinositol-4,5-bisphosphate 3-kinase catalytic subunit gamma)
- PLG (plasminogen)
- POMC (proopiomelanocortin)
- MAPK1 (mitogen-activated protein kinase 1)
- MAPK3 (mitogen-activated protein kinase 3)
- PVALB (parvalbumin)
- SLC12A2 (solute carrier family 12 member 2)
- TCF7L2 (transcription factor 7 like 2)
- TLR4 (toll like receptor 4)
- TNF (tumor necrosis factor)
- TP53 (tumor protein p53)
- AKR1A1 (aldo-keto reductase family 1 member A1)
- MGLL (monoglyceride lipase)
- ABCB10P1 (ABCB10 pseudogene 1)
- H2AZ2 (H2A.Z variant histone 2)
- WIPF2 (WAS/WASL interacting protein family member 2)
